microRNA set: GO0009404 toxin metabolic process
Species: Mus musculus
Database: miEAA, miRWalk GO mature

microRNAs (1):
- mmu-miR-340-5p
